# PMC2891151__F1

Organism: Homo sapiens
Source: Harmonizome dataset PFOCR Pathway Figure Associations 2023
Set type: pathway

TGFB ligands signal through the type I and type II TGFB receptors (Pathway Figure Optical Character Recognition, )

Genes (13):
BMP2 CDK2 CDK4 CDK6 MYC NODAL SMAD2 SMAD3 SMAD4 SMAD6 SMAD7 SMURF1 SMURF2

Study: PMC2891151
Link: https://pfocr.wikipathways.org/figures/PMC2891151__F1.html
